Organism: Mus musculus
Source: Enrichr library MGI Mammalian Phenotype 2017
Set type: genes associated with a phenotype

Genes (11):
- Pax1 (paired box 1)
- Lhcgr (luteinizing hormone/choriogonadotropin receptor)
- Wdr35 (WD repeat domain 35)
- Hoxd13 (homeobox D13)
- Sfrp2 (secreted frizzled-related protein 2)
- Ift122 (intraflagellar transport 122)
- Mbd4 (methyl-CpG binding domain protein 4)
- Spry4 (sprouty RTK signaling antagonist 4)
- Gli3 (GLI-Kruppel family member GLI3)
- Cpap (centrosome assembly and centriole elongation protein)
- Lrp4 (low density lipoprotein receptor-related protein 4)

Gene list: MP:0004083 polysyndactyly
